Relations of Homo sapiens PSG2 in curated interaction databases, through Pathway Commons

PSG2 interacts with PWP1 (BioGRID) [PMID 20028516]; SMAD4 (BIND/IntAct/BioGRID/HPRD) [PMID 15231748].